Organism: Mus musculus
Source: Alliance of Genome Resources curated wild-type expression
Aspect: anatomical structure

Genes expressed here (4):
- Epha7 (Eph receptor A7): (TS25, immunohistochemistry) PMID:10495276
- Slc12a5 (solute carrier family 12, member 5): (TS25, immunohistochemistry) PMID:17134779
- Epha3 (Eph receptor A3): (TS25, immunohistochemistry) PMID:10495276
- Epha5 (Eph receptor A5): (TS25, immunohistochemistry) PMID:10495276

Structure: cerebellum dorsal part
Identifier: EMAPA:19047
Parent terms: part of cerebellum
